systemic scleroderma
Mus musculus, Rat Genome Database disease ontology annotations

A scleroderma that is characterized by fibrosis (or hardening) of the skin and major organs, as well as vascular alterations, and autoantibodies.

Identifier: DOID:418
Synonyms: progressive scleroderma; progressive systemic sclerosis; scleroderma syndrome; systemic sclerosis
Parent terms: is a scleroderma
Child terms with annotated genes: limited scleroderma (15); diffuse scleroderma (21); Reynolds Syndrome (1)
Evidence codes: IAGP association of genotype and phenotype; IEP expression pattern; IMP mutant phenotype; ISO sequence orthology

Genes annotated directly (97):
- Cp (ceruloplasmin): ISO PMID:32630589
- Gstm1 (glutathione S-transferase, mu 1): susceptibility, ISO PMID:15135176
- Col1a2 (collagen, type I, alpha 2): ISO from CTD PMID:24706986
- Il6 (interleukin 6): treatment, ISO PMID:23406616
- Bdnf (brain derived neurotrophic factor): ISO PMID:21085492
- Fstl1 (follistatin-like 1): ISO from CTD PMID:27482699
- Rhob (ras homolog family member B): ISO from CTD PMID:21750679
- Ptpn22 (protein tyrosine phosphatase, non-receptor type 22 (lymphoid)): ISO PMID:21131644
- Il1r1 (interleukin 1 receptor, type I): ISO PMID:1375465
- Hmgb1 (high mobility group box 1): IEP PMID:18825489
- Col1a1 (collagen, type I, alpha 1): ISO PMID:1697606
- H2-Ab1 (histocompatibility 2, class II antigen A, beta 1): ISO from CTD PMID:20383147
- Serpine1 (serine (or cysteine) peptidase inhibitor, clade E, member 1): ISO PMID:26414805
- Clu (clusterin): ISO PMID:22350181
- F11r (F11 receptor): ISO PMID:19153103
- Adamts13 (ADAM metallopeptidase with thrombospondin type 1 motif 13): ISO PMID:12935979
- Sirt1 (sirtuin 1): ISO from CTD PMID:25707573
- Bank1 (B cell scaffold protein with ankyrin repeats 1): susceptibility, ISO PMID:19815934
- Arpc2 (actin related protein 2/3 complex, subunit 2): ISO PMID:17722226
- Hdac5 (histone deacetylase 5): ISO from CTD PMID:27482699
- Cx3cl1 (C-X3-C motif chemokine ligand 1): ISO PMID:15608300
- Hgf (hepatocyte growth factor): ISO PMID:24387171 | severity, ISO PMID:22286923 | treatment, ISO PMID:17049072
- Eln (elastin): ISO PMID:22563211
- Ace (angiotensin I converting enzyme): ISO from GAD PMID:15118671; ISO PMID:17360781
- Ccr6 (C-C motif chemokine receptor 6): ISO PMID:21742595
- Il27 (interleukin 27): ISO PMID:20705635
- Il4 (interleukin 4): ISO PMID:10473513; ISO PMID:9034992
- F2 (coagulation factor II): ISO PMID:9374919
- Mmp1b (matrix metallopeptidase 1b (interstitial collagenase)): ISO PMID:22286923 | severity, ISO PMID:12051403
- Serpinf2 (serine (or cysteine) peptidase inhibitor, clade F, member 2): ISO PMID:12595617
- Ccl20 (C-C motif chemokine ligand 20): ISO PMID:21742595
- Cxcr3 (C-X-C motif chemokine receptor 3): ISO PMID:21303517
- Ngf (nerve growth factor): ISO PMID:21085492
- Il1b (interleukin 1 beta): susceptibility, ISO PMID:17444587
- Cd86 (CD86 antigen): ISO PMID:16790753
- Cxcr6 (C-X-C motif chemokine receptor 6): ISO PMID:21303517
- Stat4 (signal transducer and activator of transcription 4): ISO from CTD PMID:20383147 | susceptibility, ISO PMID:19644887; ISO PMID:19950257
- Ager (advanced glycosylation end product-specific receptor): IEP PMID:18825489; ISO PMID:18825489
- Cnr1 (cannabinoid receptor 1): ISO from CTD PMID:27228633
- Muc1 (mucin 1, transmembrane): ISO PMID:19286849
- Ccl3 (C-C motif chemokine ligand 3): ISO PMID:21285114
- Agt (angiotensinogen): ISO PMID:17360781
- Il17a (interleukin 17A): IMP PMID:22833167; ISO PMID:23335253
- S1pr5 (sphingosine-1-phosphate receptor 5): ISO from CTD PMID:29033951
- Acta2 (actin alpha 2, smooth muscle, aorta): ISO from CTD PMID:24706986
- Ccl2 (C-C motif chemokine ligand 2): ISO PMID:19615053; ISO PMID:21285114 | severity, ISO PMID:21049277
- Irf5 (interferon regulatory factor 5): ISO from CTD PMID:20383147
- Il27ra (interleukin 27 receptor, alpha): ISO PMID:20705635
- Ccr2 (C-C motif chemokine receptor 2): IMP PMID:23142052
- Hnrnpl (heterogeneous nuclear ribonucleoprotein L): ISO PMID:21569507
- Vegfa (vascular endothelial growth factor A): ISO PMID:16426919; ISO PMID:21636803; ISO PMID:22271757; 1 more
- Igfbp3 (insulin-like growth factor binding protein 3): ISO PMID:19004037
- Ifng (interferon gamma): treatment, ISO PMID:1418004
- Kdr (kinase insert domain protein receptor): ISO PMID:21865112; ISO PMID:22271757
- Mmp1a (matrix metallopeptidase 1a (interstitial collagenase)): ISO PMID:22286923 | severity, ISO PMID:12051403
- Cxcl9 (C-X-C motif chemokine ligand 9): ISO PMID:21049277; ISO PMID:21303517
- Flt4 (FMS-like tyrosine kinase 4): ISO PMID:21865112
- Lta (lymphotoxin A): susceptibility, ISO PMID:10600011
- Jam3 (junction adhesion molecule 3): ISO PMID:19439502; ISO PMID:23001478
- Notch4 (notch 4): ISO PMID:21779181
- Cnr2 (cannabinoid receptor 2): ISO from CTD PMID:27228633
- Icam1 (intercellular adhesion molecule 1): ISO PMID:1371389; ISO PMID:18759276 | disease progression, ISO PMID:8099861
- Cxcl16 (C-X-C motif chemokine ligand 16): ISO PMID:21303517
- H2-Aa (histocompatibility 2, class II antigen A, alpha): susceptibility, ISO PMID:11014350
- Ccl4 (C-C motif chemokine ligand 4): ISO PMID:21285114
- Pf4 (platelet factor 4): severity, ISO PMID:34556381
- Edn1 (endothelin 1): ISO PMID:7653485
- Cav1 (caveolin 1, caveolae protein): ISO PMID:18759267 | susceptibility, ISO PMID:22402147
- Il13 (interleukin 13): IEP PMID:15564778; ISO PMID:9034992
- Cd247 (CD247 antigen): ISO from CTD PMID:20383147
- Il23r (interleukin 23 receptor): ISO PMID:19918037
- Nectin2 (nectin cell adhesion molecule 2): ISO from CTD PMID:27482699
- Ccn2 (cellular communication network factor 2): ISO from CTD PMID:24706986
- Rbp4 (retinol binding protein 4, plasma): disease progression, ISO PMID:22211766
- Tslp (thymic stromal lymphopoietin): ISO PMID:23413283
- Csf1 (colony stimulating factor 1 (macrophage)): ISO PMID:22700848
- Cxcl10 (C-X-C motif chemokine ligand 10): ISO PMID:21049277; ISO PMID:21303517
- Gpx3 (glutathione peroxidase 3): ISO PMID:32630589
- Pecam1 (platelet/endothelial cell adhesion molecule 1): IEP PMID:20228226
- Cfb (complement factor B): ISO PMID:2803327
- Cx3cr1 (C-X3-C motif chemokine receptor 1): IMP PMID:23142052; ISO PMID:15608300; ISO PMID:16584113
- Mmp3 (matrix metallopeptidase 3): ISO PMID:15498049 | severity, ISO PMID:12051403
- Chi3l1 (chitinase 3 like 1): ISO PMID:16195162
- Vwf (Von Willebrand factor): severity, ISO PMID:22596213
- Il2 (interleukin 2): ISO PMID:2213757
- C3 (complement component 3): ISO PMID:2803327
- Esr1 (estrogen receptor 1 (alpha)): susceptibility, ISO PMID:19032828
- Ptgs2 (prostaglandin-endoperoxide synthase 2): ISO PMID:21979415
- Fbn1 (fibrillin 1): IAGP from MouseDO; IMP PMID:11123012; ISO PMID:10395706 | susceptibility, ISO PMID:12384286
- Slc11a1 (solute carrier family 11 (proton-coupled divalent metal ion transporters), member 1): ISO PMID:17876529
- Mmp9 (matrix metallopeptidase 9): ISO PMID:15642145
- Sirt7 (sirtuin 7): ISO from CTD PMID:25707573
- Anxa5 (annexin A5): severity, ISO PMID:21124692
- Tnip1 (TNFAIP3 interacting protein 1): ISO from CTD PMID:21750679
- Selenop (selenoprotein P): ISO PMID:32630589
- Nat2 (N-acetyltransferase 2 (arylamine N-acetyltransferase)): susceptibility, ISO PMID:10599336
- Ccn1 (cellular communication network factor 1): ISO from CTD PMID:27482699

Genes annotated directly: IAGP from MouseDO (4):
- Tgfbr1 (transforming growth factor, beta receptor I)
- Col3a1 (collagen, type III, alpha 1)
- Fosl2 (fos-like antigen 2)
- Fli1 (Fli1 proto-oncogene, ETS transcription factor)

Shown not to apply (5):
- Esr2 (estrogen receptor 2 (beta)): no association, ISO PMID:19032828
- Il13 : no association, ISO PMID:22045834
- Il13ra1 (interleukin 13 receptor, alpha 1): no association, ISO PMID:22045834
- Il23r : no association, ISO PMID:18713787
- Ptpn22 : no association, ISO PMID:16464986

Further genes annotated to more specific terms (18):
Tap1, Pgf, Tap2, Il17f, Il25, Fas, Ctss, Fasl, Il10, Cenpc1, Irak1, Top2a, Tlr2, Adipoq, Wrn, Cxcl5, Jak2, Lbr
